regulation of DNA repair (GO:0006282)
Caenorhabditis elegans, WormEnrichr library Coexpression Predicted GO Biological Process 2018

Set type: genes predicted for the term from their co-expression with genes already linked to it

Genes (200):
aars-2, acly-2, alkb-8, ama-1, ani-1, apc-1, apc-17, apr-1, arid-1, aspm-1, atl-1, atm-1, bmk-1, cand-1, cars-1, catp-6, cdk-2, ced-7, cept-2, chc-1, cku-70, clh-5, clk-2, cmtr-1, cogc-1,
coh-4, cpsf-1, crml-1, cua-1, cul-3, daf-15, dcr-1, ddb-1, depd-5, dhc-1, dhhc-8, dis-3, dna-2, drh-3, eel-1, efa-6, egl-45, ego-1, elpc-1, emb-5, etc-1, exos-4.2, F25G6.9, F46F11.1, fln-1,
gcn-2, gex-3, gld-4, gop-1, hcp-1, hcp-2, hecd-1, him-1, hira-1, hpo-11, hrde-1, hsp-90, htp-3, iars-1, iars-2, icp-1, imb-3, ints-1, ints-2, isw-1, K02F3.12, K10C3.5, K12D12.5, klp-19, lars-1,
lat-1, lem-2, let-363, let-711, let-765, lex-1, lin-13, lin-36, lin-5, lpd-3, lpd-7, luc-7L3, M04F3.5, marc-6, mars-1, math-33, mel-28, mep-1, mes-3, met-2, mlst-8, mrck-1, mre-11, msh-2, msh-5,
msh-6, mtk-1, mtm-1, mtr-4, mut-7, nfi-1, nhl-2, nmy-2, npp-10, npp-14, npp-15, npp-21, npp-3, npp-6, npp-7, nprt-1, nrde-2, nsun-2, ocrl-1, pad-1, par-3, par-4, parn-1, pezo-1, phka-1,
pigk-1, pold-1, pole-1, polq-1, ppw-1, prp-8, psme-4, puf-12, R05D3.12, R06F6.8, rde-1, rde-12, rga-4, rgr-1, rict-1, rin-1, rme-8, rod-1, rpn-2, rrf-3, sart-3, sax-7, scc-2, scc-3, sec-8,
sel-2, sep-1, sfa-1, sftb-1, sin-3, smc-4, smg-1, smg-3, smgl-1, smgl-2, snf-6, snrp-200, spd-5, spt-5, srgp-1, ssl-1, taf-6.2, tag-151, tat-3, tbc-9, tbcd-1, tbck-1, tftc-1, thoc-1, thum-1,
tim-1, toe-1, top-2, top-3B, tpp-2, tra-2, trr-1, uba-2, ubr-1, unc-40, vab-1, vars-1, vbh-1, vps-11, vps-15, vps-18, vps-50, vps-54, wrn-1, xpd-1, Y54E10A.11, Y54E2A.4, znfx-1, zyg-8, zyg-9
